Organism: Mus musculus
Source: miEAA, miRTarBase mature

microRNAs (13):
- mmu-miR-804
- mmu-miR-669e-5p
- mmu-miR-5135
- mmu-miR-10b-5p
- mmu-miR-3089-5p
- mmu-miR-3082-5p
- mmu-miR-10a-5p
- mmu-miR-1195
- mmu-miR-431-5p
- mmu-miR-665-3p
- mmu-miR-339-5p
- mmu-miR-3109-3p
- mmu-miR-706

microRNA set: Zbtb8a
